Cell Cycle Dysregulation in Melanoma
Homo sapiens, Enrichr library Elsevier Pathway Collection

Set type: genes taking part in a curated pathway
Resource: http://www.transgene.ru/disease-pathways/

Genes (39):
- AKT3 (AKT serine/threonine kinase 3)
- BRAF (B-Raf proto-oncogene, serine/threonine kinase)
- CCNA2 (cyclin A2)
- CCND1 (cyclin D1)
- CCNE1 (cyclin E1)
- CCNE2 (cyclin E2)
- CDK2 (cyclin dependent kinase 2)
- CDK4 (cyclin dependent kinase 4)
- CDK6 (cyclin dependent kinase 6)
- CDKN1A (cyclin dependent kinase inhibitor 1A)
- CDKN1B (cyclin dependent kinase inhibitor 1B)
- CDKN2A (cyclin dependent kinase inhibitor 2A)
- CDKN2B (cyclin dependent kinase inhibitor 2B)
- EIF4E (eukaryotic translation initiation factor 4E)
- EIF4EBP1 (eukaryotic translation initiation factor 4E binding protein 1)
- GSK3B (glycogen synthase kinase 3 beta)
- IGF1 (insulin like growth factor 1)
- IGF1R (insulin like growth factor 1 receptor)
- IRS1 (insulin receptor substrate 1)
- ITPR1 (inositol 1,4,5-trisphosphate receptor type 1)
- KIT (KIT proto-oncogene, receptor tyrosine kinase)
- KITLG (KIT ligand)
- MAP2K1 (mitogen-activated protein kinase kinase 1)
- MAP2K2 (mitogen-activated protein kinase kinase 2)
- MAPK1 (mitogen-activated protein kinase 1)
- MAPK3 (mitogen-activated protein kinase 3)
- MITF (melanocyte inducing transcription factor)
- MTOR (mechanistic target of rapamycin kinase)
- NRAS (NRAS proto-oncogene, GTPase)
- PDCD4 (programmed cell death 4)
- PDPK1 (3-phosphoinositide dependent protein kinase 1)
- PLCG1 (phospholipase C gamma 1)
- PREX2 (phosphatidylinositol-3,4,5-trisphosphate dependent Rac exchange factor 2)
- PTEN (phosphatase and tensin homolog)
- RAF1 (Raf-1 proto-oncogene, serine/threonine kinase)
- RASGRP1 (RAS guanyl releasing protein 1)
- RB1 (RB transcriptional corepressor 1)
- RPS6 (ribosomal protein S6)
- RPS6KB1 (ribosomal protein S6 kinase B1)
